# ZDHHC20-IT1

Organism: Homo sapiens
Source: Enrichr library lncHUB lncRNA Co-Expression
Set type: genes whose expression correlates most with the named gene across public RNA-seq samples
Resource: https://amp.pharm.mssm.edu/lnchub/

Genes (100):
- RREB1 (ras responsive element binding protein 1)
- NPIPB12 (nuclear pore complex interacting protein family member B12)
- ARL17B (ARF like GTPase 17B)
- MSH5 (mutS homolog 5)
- RBM14 (RNA binding motif protein 14)
- KRTAP12-3 (keratin associated protein 12-3)
- ADGRE2 (adhesion G protein-coupled receptor E2)
- DFFB (DNA fragmentation factor subunit beta)
- OR1N2 (olfactory receptor family 1 subfamily N member 2)
- NFE2 (nuclear factor, erythroid 2)
- KMT2D (lysine methyltransferase 2D)
- FAM186B (family with sequence similarity 186 member B)
- TEX52 (testis expressed 52)
- GMIP (GEM interacting protein)
- OR2T27 (olfactory receptor family 2 subfamily T member 27)
- ANKMY1 (ankyrin repeat and MYND domain containing 1)
- PEAK3 (PEAK family member 3)
- NUTM2G (NUT family member 2G)
- OR10G3 (olfactory receptor family 10 subfamily G member 3)
- SRRM2 (serine/arginine repetitive matrix 2)
- ABHD16B (abhydrolase domain containing 16B)
- PAN3 (poly(A) specific ribonuclease subunit PAN3)
- GRK2 (G protein-coupled receptor kinase 2)
- NDOR1 (NADPH dependent diflavin oxidoreductase 1)
- NPIPB2 (nuclear pore complex interacting protein family member B2)
- OR4D11 (olfactory receptor family 4 subfamily D member 11)
- OR2Z1 (olfactory receptor family 2 subfamily Z member 1)
- NPIPB3 (nuclear pore complex interacting protein family member B3)
- NPIPB6 (nuclear pore complex interacting protein family member B6)
- MZF1 (myeloid zinc finger 1)
- SPDYE6 (speedy/RINGO cell cycle regulator family member E6)
- NPIPB13 (nuclear pore complex interacting protein family, member B13)
- TSSK4 (testis specific serine kinase 4)
- TMPPE (transmembrane protein with metallophosphoesterase domain)
- CAPN15 (calpain 15)
- SPDYE5 (speedy/RINGO cell cycle regulator family member E5)
- DNAH1 (dynein axonemal heavy chain 1)
- OR6Y1 (olfactory receptor family 6 subfamily Y member 1)
- SPDYE16 (speedy/RINGO cell cycle regulator family member E16)
- SLC35E2A (solute carrier family 35 member E2A (pseudogene))
- PROSER1 (proline and serine rich 1)
- ATXN2L (ataxin 2 like)
- OR2F2 (olfactory receptor family 2 subfamily F member 2)
- OR2T3 (olfactory receptor family 2 subfamily T member 3)
- AGAP6 (ArfGAP with GTPase domain, ankyrin repeat and PH domain 6)
- TEX22 (testis expressed 22)
- HCFC1 (host cell factor C1)
- FGFRL1 (fibroblast growth factor receptor like 1)
- RPS2 (ribosomal protein S2)
- SPDYE2 (speedy/RINGO cell cycle regulator family member E2)
- NPIPB8 (nuclear pore complex interacting protein family member B8)
- LINGO3 (leucine rich repeat and Ig domain containing 3)
- OR2T34 (olfactory receptor family 2 subfamily T member 34)
- OR2T7 (olfactory receptor family 2 subfamily T member 7 (gene/pseudogene))
- ANKRD61 (ankyrin repeat domain 61)
- DNHD1 (dynein heavy chain domain 1)
- TSSK3 (testis specific serine kinase 3)
- ZNF142 (zinc finger protein 142)
- NPIPB11 (nuclear pore complex interacting protein family member B11)
- CCDC200 (coiled-coil domain containing 200)
- ATG16L2 (autophagy related 16 like 2)
- OR5C1 (olfactory receptor family 5 subfamily C member 1)
- SPDYE2B (speedy/RINGO cell cycle regulator family member E2B)
- ADAT2 (adenosine deaminase tRNA specific 2)
- TNRC18 (trinucleotide repeat containing 18)
- FAM229A (family with sequence similarity 229 member A)
- LENG8 (leukocyte receptor cluster member 8)
- AGAP4 (ArfGAP with GTPase domain, ankyrin repeat and PH domain 4)
- SPDYE1 (speedy/RINGO cell cycle regulator family member E1)
- AGO4 (argonaute RISC component 4)
- NPIPB9 (nuclear pore complex interacting protein family member B9)
- RSKR (ribosomal protein S6 kinase related)
- OR1K1 (olfactory receptor family 1 subfamily K member 1)
- SPDYE21 (speedy/RINGO cell cycle regulator family member E21)
- OR2B11 (olfactory receptor family 2 subfamily B member 11)
- OR2M7 (olfactory receptor family 2 subfamily M member 7)
- OGT (O-linked N-acetylglucosamine (GlcNAc) transferase)
- NPIPB5 (nuclear pore complex interacting protein family member B5)
- ARRDC5 (arrestin domain containing 5)
- AGAP5 (ArfGAP with GTPase domain, ankyrin repeat and PH domain 5)
- NBEAL2 (neurobeachin like 2)
- ZNF852 (zinc finger protein 852)
- DUSP18 (dual specificity phosphatase 18)
- DENND4B (DENN domain containing 4B)
- EBLN2 (endogenous Bornavirus like nucleoprotein 2)
- ATXN2 (ataxin 2)
- LRRC37A (leucine rich repeat containing 37A)
- MACROH2A1 (macroH2A.1 histone)
- WDR90 (WD repeat domain 90)
- ARL17A (ARF like GTPase 17A)
- CLEC12A (C-type lectin domain family 12 member A)
- DUSP21 (dual specificity phosphatase 21)
- TEC (tec protein tyrosine kinase)
- OR52B2 (olfactory receptor family 52 subfamily B member 2)
- ZNF169 (zinc finger protein 169)
- CASP2 (caspase 2)
- NPIPB4 (nuclear pore complex interacting protein family member B4)
- SPPL2B (signal peptide peptidase like 2B)
- MED12 (mediator complex subunit 12)
- OR6S1 (olfactory receptor family 6 subfamily S member 1)
